Gene list: STAT3-18555785-MESCS-MOUSE
Species: Mus musculus (genes given as human orthologs)
Database: Harmonizome dataset ChEA Transcription Factor Targets 2022
Study: PMID:18555785
Set type: transcription factor
Association: target gene-transcription factor associations from low-throughput or high-throughput transcription factor functional studies
Measurement: association by data aggregation

Genes (1481):
ADAM7, ID2, MAP3K13, TMEFF1, LMAN1, TRAPPC5, CEP250, RNLS, PIGL, ANKRD52, TET1, TMEM144, CHKA, ANXA3, RALGAPB, SUMO1, JRK, MYO16, STYXL1, ZMIZ2, CD9, FYN, THRA, COQ3, RYK,
CHSY1, GPR26, MFAP5, UNC45A, DAP, FMNL2, IPO5, P2RX4, SERPINE1, ZBTB10, RREB1, DYM, POPDC2, MYO3B, UMPS, IRX6, GSTT2, RCC2, LIFR, NDST1, ATXN3, RPS15A, HELLS, NDFIP1, SOX1,
FAM50B, PATZ1, MYOF, USP38, RAB27A, TBL1XR1, OAT, IRX3, AMN1, MAPK14, PCYT1A, EPHA7, SLC25A16, PNPT1, DSCAML1, SPIC, ATP1B1, PLCL2, GRIA3, AVPI1, TXNDC8, ADAMDEC1, AKAP13, TIMP3, FAM76B,
CDH18, AKAP6, ARID5B, ACADM, SIRT7, FOXG1, NDUFA10, RELN, KCNK12, TRIM8, AEBP2, PKNOX2, CCNDBP1, NIPSNAP1, DYNLL1, POU5F1, STAT3, MTA3, ABCG4, SH3BP1, SRP9, MYO5C, MYL2, GPR19, SMAD2,
CREB3, PIK3R5, S100A16, HOXC12, ALDH1B1, FBL, RAB14, NFKB1, RTEL1, CHRNB1, RBPJ, RAB6B, DDX60, CWC22, BRD7, WIPI2, EGLN3, ABTB1, SLCO2A1, IGFBP3, NKX6-3, TNFAIP6, CCNK, CD93, DAD1,
RBM17, PABPC4L, TMEM40, FEZ2, PAX5, PAICS, FLOT2, SDC3, ANKMY2, GLUL, FBXO34, IGFBPL1, CXCR5, CXCR1, MCF2L, SGMS1, MYO10, PAWR, PKD1L2, KRT14, CGGBP1, MICALL2, ETV5, AKT2, FARP1,
IGFL3, WWC1, BCKDHB, CCDC150, PGAP2, SLC10A2, TRIM71, IL1A, PDE9A, DLGAP1, ARL5A, KCNH1, FXYD4, DHRS7, HS6ST1, TMPRSS11F, ZFAND1, TTC39B, CENPV, ID4, CCDC22, HIP1R, LY86, FBXO16, GOT2,
NGF, NAT1, ANKRD11, GTF3C3, SF3B5, PEX19, PYGM, KLHL31, PDCD6IP, DECR2, ATF7IP, SLCO3A1, PABPC1, TSHZ1, TUBA1C, FCHO1, GALNT9, ATG2A, METAP1, YAP1, PHTF2, CABP7, CLEC14A, MBNL3, STMN4,
MLLT3, RPS13, ZC3H12A, UCK2, SEC61A1, RIC8B, HPS3, HELB, SFXN1, KIF26A, DDX20, PDGFB, ANGEL1, LAMC2, GDF11, CSNK2A2, GLP1R, SGSM2, PRDM14, CAST, PIPOX, HMG20A, PCMTD1, SEC23A, LECT2,
CCDC88A, SMARCD3, CNNM4, TBCA, SOX2, SMAD6, MBL2, CDK19, STAT1, PCDH15, HSPA1B, TCTN1, RBM18, NUDT21, GXYLT1, GADL1, A4GALT, PARD3B, KLHL28, CPXM2, GOLGA5, DNTTIP1, ELOF1, NXN, BLNK,
EPB41L4A, WNT5B, CNNM1, UBA7, PDGFC, ALG14, MYC, QRICH1, NME2, CRISPLD2, DDX56, UBFD1, CRELD2, SLC38A12, MTR, ZSCAN20, TAC4, TCF7L2, ELK3, APOBEC4, PAX2, LRIG3, PTPRT, SYT9, TBCEL,
PIM1, GLIS2, CDC42BPG, UMODL1, STK11, TSHZ3, TTLL8, EIF4ENIF1, THRB, VDAC3, MRPL45, ADCY1, RAF1, SLC26A9, RYBP, PRDM8, TECPR2, SMYD3, MED23, LYRM7, EIF1, SUSD2, CPNE8, GAP43, SLC44A5,
TTC8, SP7, TUBA1A, CNOT4, COPS7A, RPAIN, MPHOSPH9, ADAMTS16, HS3ST2, TPTE, EYA2, LDB2, ATIC, THSD7A, AHDC1, MTTP, ADCK2, SST, IMMP2L, GPR3, DSC2, QTGAL, UFM1, VTN, SLC25A13,
E2F7, WDR12, NFYB, CSNK1A1, SOCS3, PHOX2A, TMEM201, ARHGAP29, POU3F1, TBC1D15, DUSP5, MPL, RPRD1A, GCNT2, CNPY1, DSTN, CHST7, PAQR8, CASP3, GBP4, SUPT3H, SLC25A26, HYI, SLC6A6, TFF3,
ATP1B2, STK38, HLX, VAPB, CROT, PRDM1, SSBP2, NPPC, TIMCC, SRRM4, MYH9, IRX5, UBE3B, RPS27A, DCT, ZHX2, MRPS12, CTNND2, ATP1A1, SIK3, EXTL1, STARD3NL, EIF2B3, WWP2, CTCF,
TNIP2, KCNU1, ENO2, TMEM209, CASP9, CDC73, GAS1, TYRP1, NRG1, TMPRSS13, NTRK3, ARMC1, TRPS1, ING1, LTBP4, VEGFC, LMX1B, SH3PXD2A, IMPACT, PLRG1, IFT81, WDR1, LTK, CBFA2T3, BMF,
ACVR1, SULF2, CDKN1A, ADAM11, ARK2C, SMYD1, ARHGEF2, RPS16, COBL, CDK18, ARHGAP27, CASP12, SERINC3, FICD, MAPRE3, ZC3H11A, DENND4A, XPO6, RND3, OSM, G2E3, AGPAT4, IGDCC3, DMRT1, PTPRS,
EPHA4, L1TD1, PURA, PAPPA, ZFR, CRTAC1, CHIT1, PLD1, UBR5, HAS3, GTF3C5, ST3GAL4, NFE2L1, RRP12, EDNRB, CARD10, NR5A2, RPGRIP1L, LMX1A, EFNA2, CHAF1B, CSMD1, PPP2R2C, AFMID, EGR4,
MAPK9, CSRP1, IGSF10, SPOPL, ASS1, TRIM33, EPSTI1, SLC20A2, AUTS2, WDR18, SCN8A, COL22A1, UBL3, ARAP3, UTP15, THAP1, PTPN13, SMAD7, SDC4, GNPDA1, YIF1B, SKAP2, CDK6, HNRNPA2B1, PBX1,
NMUR2, PPP1R1A, NMNAT2, YES1, FRY, KIDINS220, BCL2L11, SCRT2, NMUR1, HEG1, MEIS2, GABRD, EIF1B, NAA20, LEMD2, TPR, EIF3H, TSGA10, SORCS3, MYB, ATG2B, GAST, ADCY7, IFNG, NOTCH1,
BANK1, CARTPT, PFKP, MTMR12, VRK3, MPV17L, JAZF1, MED18, GINS3, SV2C, FBXO11, SNX11, CAMK1G, FBXO15, LMNB1, EYA3, YY1, POU4F1, SNX10, SERPINA11, PRAME, CDC34, RPS24, WNT4, STX2,
GPR101, KLF9, LRRC30, OLFM4, DDHD1, TRAK1, NLGN1, TBC1D13, CSTF1, ORAI1, CDKL4, FOXK1, PIK3C3, VWC2, SPRY4, SHROOM3, NLRP6, NBR1, TRIP11, C1QTNF1, DNMBP, PCDH1, CUX2, CNN2, LPP,
MED8, LSM14A, RHBDD2, DEGS2, BEND4, RAN, NHLH2, RHBG, URB2, TTC21A, SCUBE3, HS3ST3B1, NPEPPS, PTPN3, RBM47, XPO1, RBMS3, RIPK2, EIF5A, ALS2CL, FOXD2, NAPEPLD, FZD8, TTC9, SPRYD4,
TOMM20L, COL14A1, RRS1, DIO2, ZFHX3, FSHR, FLRT3, KRAS, BPHL, ARHGEF10L, NWD1, TARBP2, CALCOCO1, PRELID2, SLC39A8, HSPA1L, AMPD3, MTPN, WAC, TNS1, NGFR, HSDL2, FBXL5, DUSP12, MYL6,
DYNC2LI1, PITPNC1, TRIM2, TMPRSS4, GIT1, RAPGEF1, ELL3, TBX3, NCK2, BNIP2, POLR2F, BRD1, KIF3A, ARID4A, PDZRN4, STK39, NXPH1, MARK1, BCCIP, TMPRSS12, NAMPT, SLC1A7, GLG1, FRK, ARSA,
LIPG, SMARCAD1, CD86, TRDN, TBX20, SERTAD3, IL7, CCL17, DPYS, FPGT, GALE, MAPT, ALX4, DOK5, PIM3, DHX35, PRIM1, STMN1, ANGPTL1, POP4, UBE2H, PKHD1, FANK1, CYTH4, SLC10A6,
CELF2, SEL1L3, CSNK2A1, KLHL25, PKN2, TRIM24, AJAP1, CSTF3, PRDM16, RPS6KA1, PSMD7, SOHLH2, ZBTB38, PTPRE, FNBP1L, CPSF4L, FAM110B, BLVRA, ACY1, FOXR1, CELF4, WDR27, RAB3IL1, ZMAT4, ITSN2,
LSM6, SEMA7A, SLC45A2, ELN, TMPO, ARFIP1, DENND5B, PGF, CYB5B, HNRNPA3, HSPB1, GMIP, TAOK3, MRPS33, PPM1H, NUDT3, RBM14, WASF2, DLG2, OLFM1, SLC9A9, PDS5A, CMAS, ANLN, ARHGAP15,
EML5, HPCAL1, RHOQ, GBX2, CNR1, NCOA3, PHF21A, NEK2, NINJ2, EPHA2, TMEM131, KLHL7, CDK12, UCHL1, PALMD, KLHL8, ELAVL4, IFI27L1, PDZRN3, UBE2G1, MYLK3, GOSR2, SDHC, NFKBIZ, RPL38,
C1D, STK17B, GOT1, LAPTM4B, CASS4, JARID2, BTBD9, RAP2A, SIN3B, CYB561, IGF1, CCIN, PCSK1, CXXC5, CHD2, ATF6, ACBD3, ATP2A3, CHORDC1, MYL10, BMP2K, IL33, COL13A1, RSPH1, CLIC4,
ARL5C, TRAF3IP2, EPB41L3, NOS1, PROK2, KLF2, OTUD3, MSI2, RPN2, CFAP263, GALNS, CNTNAP2, SLC6A7, MAP4K3, ZFR2, ZFP36L1, HNRNPC, ESM1, GATA2, ASNS, LHPP, SNTG2, C2CD3, DAAM1, COX5B,
SOX4, TRH, ARHGAP32, ELOVL4, SACK1H, SCN3B, NFXL1, PCDH18, FOXD3, CHRM4, PLXNA1, PKP4, SF3B1, GABRA5, CDC6, CHN2, PRMT8, GOLGA7, HUS1B, RPS29, MAPK13, SALL1, NAA30, TRIM62, IER2,
CALHM2, COX6C, YTHDF1, HAAO, ANP32E, CREB3L2, SLITRK5, HHIP, CDH3, DOCK4, B4GALT6, LRP12, REL, LRCH1, PEX5L, SNX16, TOX, ABLIM2, NQO1, NEUROD4, TFG, DMRTA1, ZAN, CGA, CLRN1,
PPARD, TRIM60, BCAT1, GPC6, COL4A6, MYO9B, HSPA12B, NPL, CDK15, RBM19, ELMO1, GLIS3, ZMYND8, HORMAD1, KLF12, FBXL17, RASGRP4, OIT3, SFXN5, FGF9, PHYHIPL, TMEM106A, CSF3R, GABRP, SLC8A1,
NACC2, SLC22A23, EZH2, CUTA, ELOVL5, BIRC5, ROBO1, EPYC, PDLIM7, NUDCD3, NDUFS1, SNTB2, ESRP2, CRTC1, BCL7A, AIF1, SNAPC1, CECR2, RABGAP1L, NUDC, CBLN1, PARP6, UBR2, MED4, SERAC1,
MMS19, ZKSCAN2, PON1, PNKD, SLC25A36, MKRN1, CRYGS, FAM43A, PGS1, KLF3, SOCS2, TNFSF8, TRIM56, TMEM215, CYP7B1, NUFIP2, ARAP2, EHF, L3MBTL3, EGF, FBXO21, LPIN2, MBNL2, DCTN6, INA,
NID2, GDAP1, RBP7, IFIT1, SLC9A4, NDUFS4, RAB3GAP2, COX7A2L, GRB10, MITF, STX11, KCNH8, ACTL6B, EBF1, SLC15A4, GGT6, CNOT6, KYNU, NUDT12, CIT, PCDHGC5, TXN2, XRRA1, NEBL, GATA6,
B3GNT7, P4HA3, FKBP5, TMEM98, PTPN11, OLIG1, TCP11, ATP8B4, GJA8, OLIG2, PLEKHG6, LAMP3, HAUS1, DMD, OTUD7A, PDYN, RAB3C, INPP5D, MAEL, LGALS12, RPS26, RAI14, NKX6-1, RIT1, ZFP90,
AGAP3, KLHL27, RPH3AL, LDLR, PDZD9, KTN1, CBX5, KDM2B, SLITRK6, PHKB, XKR7, KIF26B, LIMK2, DDX24, SLC39A10, REEP3, CST7, DNAJC19, SLC2A2, SEMA3D, UPP1, TNS3, SIPA1L3, PLSCR1, MAP3K14,
AGPAT3, DDX42, FLT3, TERF2IP, PIP4K2C, DPPA3, SLC4A3, ZFPM1, TBCC, POU4F2, SH3TC1, PDE4D, PSMD2, CD14, PRKAA2, EPB41L2, RFNG, CKAP4, UXS1, GALNTL6, WFDC3, GABRR1, CTNND1, CSRNP2, VAMP1,
MAST4, GFPT2, LDHB, NNT, CBLN4, PNMA5, ERCC4, PIK3R1, LRP1B, KRCC1, SSX2IP, PTPRH, NIPSNAP3B, MYADM, ST6GAL2, GDF15, GADD45G, PRR5, FA2H, CD8A, SFMBT2, ABI1, HGD, CRIM1, HTR2A,
UBE3A, AFG3L2, WASF1, LRRN3, ORM1, SLC38A3, CDH2, CYTL1, USP7, PRSS23, OXSR1, KIF14, ARHGAP6, NCLN, FAR1, OPRD1, MTA2, RIMS3, SCN5A, MTDH, RAPGEF4, CCDC68, ST6GAL1, LCOR, PRKAR1B,
PHC1, ATP8A2, FASN, ADAMTSL1, MATN4, MAPK10, KSR1, ST3GAL3, MREG, TRIP12, FOXP4, ABCC5, SYT13, USP9X, CCDC60, FAM124B, LYRM1, SESN3, C2CD4B, TBC1D1, GPRC5D, PEBP1, DNAJB11, PARP8, MFF,
SLC38A9, RRP8, KHDRBS3, PPP1R9A, TMEM114, RBBP8, MEIS1, HADHA, RBM34, GLRA3, GNB1, B4GALNT3, GPRC5A, PWWP2A, NT5M, HSPA9, TREML1, LZIC, NF2, MED14, DLX2, BCL2L14, FOXO1, CBR3, PLEKHO2,
GALM, TMEM38B, GPRC5B, BARX1, XBP1, GNAT2, MCM2, NEUROG1, CEP78, RTN4, SOCS7, HSPA8, EFCAB10, INTU, HCN4, ACVRL1, TLX1, GNA14, USP27X, HIBCH, SLC45A4, KIF5B, LRRC9, HAUS8, TMED1,
S1PR2, SGPP1, RANBP2, BEGAIN, ABL1, MRPS28, LDB1, OSTF1, KRT16, FHOD3, SLC75A1, EEA1, OLFML3, ANKRD12, EDA2R, BBS9, GPBAR1, LAPTM4A, PBXIP1, GPR139, KLF4, ENAH, MAPKAPK3, CORO1A, HERPUD2,
SGK1, CLEC12B, TAF11, AGR3, HACE1, UBE2O, PLEKHF2, NEFL, PCBP1, DMRTA2, MUC20, SPEG, KIF1B, ZFAND2A, GNL2, CREB3L3, DACH1, PPM1L, IGSF3, KLF6, CAMTA1, FANCL, RNF38, GLCE, DLGAP3,
ANXA10, TNFRSF17, TRPV2, UBE2D2, CSNK1E, BAD, CPNE2, ABLIM1, SGSH, NUBPL, SLC35B4, MYCN, SRPK1, ARMC10, PSMD12, ALKBH5, AQP9, NDUFAF4, NBEAL1, RASSF5, SCARB1, CAMK1D, CCDC138, LAMC1, IGF2BP1,
THPO, ATP10A, TPD52, TFAM, RNF135, TIPE3, GPM6A, INTS10, LMO7, PSEN1, CHRNB4, IGBP1, RBBP6, NFIB, NTM, S100G, IGF2BP3, PSAPL1, SLC26A8, ARL13B, NAGPA, ATP13A2, UTRN, COX7C, TNFAIP8,
GLRX3, FERD3L, PLEKHG1, TECRL, SEC61G, DYNC1LI1, CDKAL1, ATP2A1, PPRC1, CACNA1A, HDAC4, ITGB4, MCTP1, TICAM2, RNF220, TSLIG1, STAT4, CD83, PRKCE, EYA1, FRMD8, SERINC2, DHX32, ESYT3, RPL14,
MEGF11, GABBR2, BICD2, SLC1A4, NUP153, ESR2, NDUFV2, UBE2L6, SRRM2, EMID1, CNTN6, SHB, GSTA3, PML, UGGT2, FOXJ2, HERC1, PPP1R12C, TMEM135, TRERF1, SKA1, PDK4, APEX1, PAK2, HUS1,
DRAM2, CHRDL2, GRP, SPAG4, MGAT4C, LRRC8C, MMP20, SLC38A6, SAP30L, OPLAH, TLE3, BCAS1, TWF1, CLEC2L, KY, SLC9A3, NDUFAF1, PTGR2, EPX, DIRAS2, PLCXD1, MAD1L1, FAM181B, TMX1, CLCNKB,
SPRED2, SLC16A7, FXN, SHCBP1, FEM1B, SCAMP5, POP5, MMP28, IGSF21, ARL6IP5, SLC25A12, RPL11, CITED2, PCDH9, XTBD1, FHAD1, NFAT5, SGCD, DXO, VPS28, GRIN2A, HCRTR1, KCNJ12, CHST2, GSG1L,
ZFAND3, CRYBA1, OXSM, TEAD4, GOLPH3L, CSAD, RHOG, WDR41, NDUFA8, RGL1, KLHL11, HPGD, MGST2, TTLL6, ZMIZ1, FOXO3, SEC23IP, HP1BP3, BTF3L4, RTN4IP1, STX16, TCF4, RXFP2, PKD1, GRIK3,
WASF3, SRP68, SLC14A2, UHRF1, PLEC, UBE2U, IL27RA, NUDT4, DDC, RNF157, COPE, CHAT, DNAJB12, AKAP1, ADAMTSL5, METTL4, POR, EXT1, FUT9, PHC3, MMP23A, BFAR, PAX7, ESRRB, WNT5A,
ADAM9, EFR3B, SMG7, KCTD17, SLC35F4, RTKN2, NELL2, OPN5, PADI3, PMVK, ANKRD55, FAAH, FAM47A, FAM174B, TGFB3, NIPAL4, PRDM9, CDYL, MDM4, SYT6, DST, EFEMP2, LRRC66, AMZ2, TOX3,
ETV6, FMN1, HOOK2, FBRSL1, VPS8, TERF1, DUSP6, GBGT1, DYRK1A, TMEM115, CRADD, EPAS1, NR1D2, ACTRT2, ARHGEF12, CNTN3, APCDD1, IVNS1ABP, CYP4B1, RGMA, TET2, CD2AP, RUSC2, TMEM108, ARID1A,
PCDHGA9, LGI1, CRABP1, BCHE, CDH8, MR1, ARL4A, RBX1, SEC63, YKT6, PFKL, VWF, KIF21B, GNG13, DRG2, ZBTB24, GCC2, EIF2B5, HEXIM1, DPPA2, HK2, RPTOR, ITGA6, AAMP, DHCR24,
A2M, ZWINT, MYO1C, ZDHHC6, HHAT, TPPP3, CCDC6, EMP1, ODC1, POLI, DNAJC11, YLPM1, CAND2, SYNPO, NKX2-5, COL24A1, HIPK4, XKR8, CBR4, SPESP1, SLC2A3, RNF34, SLC7A1, NARS2, NFU1,
BCDIN3D, DSG2, FHDC1, TIAM1, RPAP3, GPD1L
